Nijmegen breakage syndrome
Xenopus laevis, Alliance of Genome Resources disease annotations

A syndrome characterized by chromosomal instability, microcephaly, growth retardation, immunodeficiency, cellular hypersensitivity to X-rays, and predisposition to cancer that has material basis in homozygous or compound heterozygous mutation in NBN on chromosome 8q21.3.

Identifier: DOID:7400
Synonyms: ataxia-telangiectasia variant 1; ataxia-telangiectasia variant V1; At-V1; autosomal recessive nonsyndromal microcephaly with normal intelligence; Berlin Breakage Syndrome; Immunodeficiency, Microcephaly, And Chromosomal Instability
Parent terms: is a autosomal recessive disease; is a syndrome; is a DNA Repair-Deficiency Disorders
Evidence codes: IEA electronic annotation

Associated genes (1):
- nbn.L (nibrin L homeolog): implicated via orthology, IEA based on NBN (Hsa)
